Salicylhydroxamic acid
Homo sapiens, DSigDB

Evidence: PubChem bioassay activity

Targets (2):
- EHMT2 (euchromatic histone lysine methyltransferase 2): Potency 1.9953 uM
- HIF1A (hypoxia inducible factor 1 subunit alpha): Potency 3.9811 uM
